microRNA set: cerebrospinal fluid circulation (GO:0090660)
Species: Rattus norvegicus
Database: miEAA, GO Annotations indirect mature

microRNAs (6):
- rno-miR-223-3p
- rno-miR-99a-5p
- rno-miR-99b-5p
- rno-miR-383-5p
- rno-miR-100-5p
- rno-miR-30a-3p
